Disease: Autosomal recessive Robinow syndrome
Species: Homo sapiens
Database: Orphanet rare diseases and associated genes
Description: Autosomal recessive Robinow syndrome (RRS) is the less common type of Robinow syndrome (RS) characterized by short-limb dwarfism, costovertebral segmentation defects and abnormalities of the head, face and external genitalia.
Identifier: ORPHA:1507
Parent terms: is a Robinow syndrome

Associated genes (2):
- ROR2 (ROR family WNT receptor 2): disease-causing germline mutation(s) (loss of function), PMID:20301418
- NXN (nucleoredoxin): disease-causing germline mutation(s) (loss of function), PMID:29276006
